anterograde synaptic vesicle transport
Gallus gallus, Gene Ontology annotations

The directed movement of synaptic vesicle along axonal microtubules from the cell body to the presynapse.

Identifier: GO:0048490
Synonyms: anterograde axonal transport of synaptic vesicle
Parent terms: is a anterograde axonal transport; is a synaptic vesicle transport along microtubule
Aspect: biological process
Evidence codes: IBA biological aspect of ancestor; IEA electronic annotation; ISS sequence or structural similarity

Genes annotated directly (5):
- AP3B2 (adaptor related protein complex 3 beta 2 subunit): involved in, IBA; IEA
- AP3D1 (adaptor related protein complex 3 delta 1 subunit): involved in, IBA; IEA
- AP3M1 (adaptor related protein complex 3 mu 1 subunit): involved in, IEA; ISS
- BLOC1S5 (biogenesis of lysosomal organelles complex 1 subunit 5): involved in, IBA; IEA
- DTNBP1 (dystrobrevin binding protein 1): involved in, IBA; ISS

Genes annotated directly: involved in, IEA (5):
- BLOC1S2 (biogenesis of lysosomal organelles complex 1 subunit 2)
- BLOC1S6 (biogenesis of lysosomal organelles complex 1 subunit 6)
- BLOC1S1 (biogenesis of lysosomal organelles complex 1 subunit 1)
- AP3M2 (adaptor related protein complex 3 mu 2 subunit)
- AP3S1 (adaptor related protein complex 3 sigma 1 subunit)
